Organism: Homo sapiens
Source: Enrichr library DisGeNET
Set type: genes associated with a disease
Resource: https://www.disgenet.org

Genes (10):
ABCC8, AGPAT2, BTD, EHHADH, GPX3, SLC2A2, SLC34A1, SLC5A1, SLC5A2, SLC5A4

Gene set: Fanconi-Bickel Syndrome
